# TG(18:3(6Z,9Z,12Z)/18:3(6Z,9Z,12Z)/22:5(7Z,10Z,13Z,16Z,19Z))

Organism: Homo sapiens
Source: Harmonizome dataset HMDB Metabolites of Enzymes
Set type: metabolite
Association: protein-metabolite associations by manual literature curation
Measurement: association by literature curation

Genes (34):
- APOB (apolipoprotein B)
- CES1 (carboxylesterase 1)
- LIPF (lipase F, gastric type)
- APOA1 (apolipoprotein A1)
- MOGAT3 (monoacylglycerol O-acyltransferase 3)
- LIPE (lipase E, hormone sensitive type)
- DGAT2 (diacylglycerol O-acyltransferase 2)
- LIPA (lipase A, lysosomal acid type)
- DGAT1 (diacylglycerol O-acyltransferase 1)
- LIPG (lipase G, endothelial type)
- APOE (apolipoprotein E)
- LPL (lipoprotein lipase)
- P4HB (prolyl 4-hydroxylase subunit beta)
- PNLIPRP1 (pancreatic lipase related protein 1)
- PNPLA3 (patatin like domain 3, 1-acylglycerol-3-phosphate O-acyltransferase)
- APOA5 (apolipoprotein A5)
- MGLL (monoglyceride lipase)
- MTTP (microsomal triglyceride transfer protein)
- PNLIPRP2 (pancreatic lipase related protein 2 (gene/pseudogene))
- APOA4 (apolipoprotein A4)
- SLC27A1 (solute carrier family 27 member 1)
- PNPLA4 (patatin like domain 4, phospholipase and triacylglycerol lipase)
- MOGAT2 (monoacylglycerol O-acyltransferase 2)
- PLB1 (phospholipase B1)
- CD36 (CD36 molecule (CD36 blood group))
- MOGAT1 (monoacylglycerol O-acyltransferase 1)
- CPT2 (carnitine palmitoyltransferase 2)
- CPT1A (carnitine palmitoyltransferase 1A)
- PNLIP (pancreatic lipase)
- LIPC (lipase C, hepatic type)
- CPT1B (carnitine palmitoyltransferase 1B)
- CEL (carboxyl ester lipase)
- APOC3 (apolipoprotein C3)
- CETP (cholesteryl ester transfer protein)

Link: http://www.hmdb.ca/metabolites/HMDB53080
